Factor: SETX (senataxin)
Species: Homo sapiens
Database: ChIP-Atlas target genes
Method: ChIP-seq peaks within 1 kb of the transcription start site, averaged over public experiments; at most 1,000 genes are listed

Genes ranked by mean peak score (335):
RGPD2, RGPD1, MTRNR2L2, MTRNR2L8, MTRNR2L9, USP17L5, USP17L30, USP17L29, USP17L28, USP17L27, USP17L26, USP17L25, USP17L24, SCML1, MTRNR2L10, MTRNR2L1, LRRC3B, MS4A8, WDR74, PLTP, GADD45GIP1, MST1, LSMEM2, DYNC2I1, TTI2,
WASHC2C, USP17L8, MAFA, FITM2, MRPL45, MKRN2OS, DEFB134, TSPAN19, LRRIQ1, DCAF8, CATSPERG, CDIPT, ANKRD20A1, ATP5MC2, KANSL1, LRRC37A3, PIGBOS1, PIGB, PRPF18, THOC3, NBPF1, SNRPF, AP5Z1, SPOP, NR1H2,
ZC3HC1, THAP1, TUBD1, TAMM41, RPS6KB1, ZNF286A, SYMPK, PDAP1, FOXA3, BUD31, PARP2, VPS33B, TM9SF1, RAB5B, CCDC107, WDR25, WARS1, MRPS18C, HELQ, USPL1, HMGB1, DSTYK, C17orf75, TRAPPC9, PRRG2,
NOSIP, BORCS7, ZNF212, PDCD2L, KLHL20, SNRPB2, PIGL, TEFM, RPS6, RAB18, TACO1, PSMD3, ALKBH3, SLC35B4, LRCH4, FBXO24, CYCS, CHMP7, AP3S2, TMEM91, MEGF8, B9D2, R3HDM4, NUP107, DDX41,
UBOX5, PXMP4, FASTKD5, ADARB1, SAMHD1, PSMC4, GOSR2, IFT56, GOSR1, TIPIN, NUF2, NDUFS3, MFAP3, KBTBD4, GHDC, FAM114A2, MYPOP, KRTAP5-5, TMEM101, SNUPN, MNAT1, CHD8, ZSWIM1, PWP1, PPP2R5B,
NME1-NME2, NME1, CDK5RAP1, WDR18, SLC25A51, TRMT61B, TRIP4, FBXO31, EFTUD2, DNAAF19, CCAR2, WDR24, SUPT5H, MRPL19, POLG, MCOLN1, COASY, ZNF843, SSBP1, SLC33A1, C10orf88, ZMAT2, TMEM161B, SYS1, CCDC43,
AQR, VPS25, POLDIP3, MRPL17, IMP3, FAM168A, DIMT1, TOMM7, MTF1, LOC100421372, HSPA14, HAUS6, EIF3C, CDNF, B4GALT4, ARPC3, VCPIP1, UGP2, PHF12, MAP3K3, C8orf44-SGK3, CFAP418, TRIM37, NOL8, CENPP,
PDIA5, NAT10, ITFG2, DPF2, ZNF3, RABIF, ANKRD26, SPEF2, CWC25, CEP120, CCR7, BRF2, AXDND1, WDR36, VDAC3, TIMM23, SDHAF1, RAB5C, PSMD7, PHB1, NUP62, IL4I1, EID2B, CSTPP1, ATF5,
ATAD3A, AAR2, WBP2, SYNGR4, RRP9, PSMD9, PARP3, NDUFB8, NDUFAF5, LINC02210-CRHR1, HPD, HBS1L, GINS3, ESF1, CCAR1, WASHC5, TSFM, SLC30A5, RPL27, PRCD, NSMCE2, FAM222B, AHCTF1, ADPRHL1, AARSD1,
U2AF2, NDUFS7, MRPS23, H4C15, H4C14, AIP, VGLL4, UBN2, PDIA4, MTHFR, GSTA4, GOLGA7, CLCN6, TMEM209, HIKESHI, PIKFYVE, PCBP2, USP30, SPTLC1, SPART, MTMR9, MOK, NOPCHAP1, WDR48, SCN11A,
PRR14, MAMSTR, FAM133B, CCDC174, U2SURP, TMEM138, TAF2, RGPD8, RGPD6, RGPD5, QTRT2, NAE1, EIF3K, EIF2S1, CYB561A3, CCDC191, ATP6V1D, TRIAP1, RIOK2, DCTN1, TMEM183A, FBXO46, CCDC59, AP2B1, ABR,
MVD, ERAL1, SLC24A1, RPTOR, PRMT5, INTS14, IMPA1, GPATCH1, UTP6, RPS27L, COQ8A, COPS4, TM9SF4, PLS1, PCOTH, PCDH1, OXSR1, MIPEP, HOXC13, FRA10AC1, CYB5R4, CIC, VRK1, SECISBP2, RARS1,
KCTD2, GTF2H3, EIF2B1, ATP5PD, WRAP53, TRIM46, TP53, TCHP, KRTCAP2, LEO1, CUTC, COX15, SNAPC3, PPWD1, OXSM, NGLY1, FLAD1, CENPK, XRN2, USP48, SRPRB, NUDT13, NEK9, GORAB, FAM227B,
DTWD1, USP8, TAF5, ZNF343, SLX1B, SLX1A, NUFIP2, BOLA2B, BOLA2-SMG1P6, BOLA2
